autosomal dominant nonsyndromic deafness 66
Mus musculus, Alliance of Genome Resources disease annotations

An autosomal dominant nonsyndromic deafness that has material basis in mutation in the CD164 gene on chromosome 6q21.

Identifier: DOID:0110587
Synonyms: autosomal dominant deafness 66; autosomal dominant nonsyndromic hearing loss 66; CD164-RELATED CONDITION; DFNA66
Parent terms: is a autosomal dominant nonsyndromic deafness
Evidence codes: IEA electronic annotation

Associated genes (1):
- Cd164 (CD164 antigen): implicated via orthology, IEA based on CD164 (Hsa)
